Organism: Homo sapiens
Source: Gene Ontology annotations
Aspect: biological process
Evidence codes: IBA biological aspect of ancestor; IDA direct assay; IEA electronic annotation; IGI genetic interaction; IMP mutant phenotype; ISS sequence or structural similarity; NAS non-traceable author statement; TAS traceable author statement

Genes annotated directly (38):
- UQCR10 (ubiquinol-cytochrome c reductase, complex III subunit X): involved in, NAS PMID:28844695
- CHCHD5 (coiled-coil-helix-coiled-coil-helix domain containing 5): involved in, IBA
- UQCRC2 (ubiquinol-cytochrome c reductase core protein 2): involved in, NAS PMID:28844695
- UQCRB (ubiquinol-cytochrome c reductase binding protein): involved in, NAS PMID:28844695
- COX7A2 (cytochrome c oxidase subunit 7A2): involved in, NAS PMID:30030519
- COX5B (cytochrome c oxidase subunit 5B): involved in, NAS PMID:30030519
- COX7C (cytochrome c oxidase subunit 7C): involved in, NAS PMID:30030519
- MT-CO1 (mitochondrially encoded cytochrome c oxidase I): involved in, NAS PMID:30030519
- SDHB (succinate dehydrogenase complex iron sulfur subunit B): involved in, IEA
- LYRM7 (LYR motif containing 7): involved in, IDA PMID:23168492
- COX5A (cytochrome c oxidase subunit 5A): involved in, NAS PMID:30030519
- COQ10A (coenzyme Q10A): involved in, IEA
- PPARGC1A (PPARG coactivator 1 alpha): involved in, TAS PMID:11551810
- MT-CO2 (mitochondrially encoded cytochrome c oxidase II): involved in, NAS PMID:30030519
- SLC25A13 (solute carrier family 25 member 13): involved in, IDA PMID:12851387
- COXFA4 (cytochrome c oxidase associated subunit FA4): involved in, NAS PMID:30030519
- NDUFS1 (NADH:ubiquinone oxidoreductase core subunit S1): involved in, IMP PMID:15186778
- UQCRH (ubiquinol-cytochrome c reductase hinge protein): involved in, NAS PMID:28844695
- UQCRFS1 (ubiquinol-cytochrome c reductase, Rieske iron-sulfur polypeptide 1): involved in, NAS PMID:28844695
- COX4I2 (cytochrome c oxidase subunit 4I2): involved in, NAS PMID:11911854
- COX6A1 (cytochrome c oxidase subunit 6A1): involved in, NAS PMID:30030519
- MT-ND4 (mitochondrially encoded NADH dehydrogenase 4): involved in, IDA PMID:37198654
- SDHAF4 (succinate dehydrogenase complex assembly factor 4): involved in, IGI with UniProtKB:P38345 PMID:24954416; IEA
- MT-CO3 (mitochondrially encoded cytochrome c oxidase III): involved in, NAS PMID:30030519
- COX8A (cytochrome c oxidase subunit 8A): involved in, NAS PMID:30030519
- UQCRQ (ubiquinol-cytochrome c reductase complex III subunit VII): involved in, NAS PMID:28844695
- MTLN (mitoregulin): involved in, ISS; IEA
- COQ10B (coenzyme Q10B): involved in, IEA
- COX7B (cytochrome c oxidase subunit 7B): involved in, NAS PMID:30030519
- COX6B1 (cytochrome c oxidase subunit 6B1): involved in, NAS PMID:30030519
- COX4I1 (cytochrome c oxidase subunit 4I1): involved in, NAS PMID:30030519
- NR4A3 (nuclear receptor subfamily 4 group A member 3): involved in, ISS; IEA
- COX6C (cytochrome c oxidase subunit 6C): involved in, NAS PMID:30030519
- UQCRC1 (ubiquinol-cytochrome c reductase core protein 1): involved in, NAS PMID:28844695
- MT-CYB (mitochondrially encoded cytochrome b): involved in, NAS PMID:28844695
- CYC1 (cytochrome c1): involved in, NAS PMID:28844695
- CYCS (cytochrome c, somatic): involved in, TAS PMID:10383829
- UQCR11 (ubiquinol-cytochrome c reductase, complex III subunit XI): involved in, NAS PMID:28844695

Complexes and other annotated entities (2):
- Mitochondrial respiratory chain complex III: involved in, NAS PMID:28844695
- Mitochondrial respiratory chain complex IV: involved in, NAS PMID:30030519

Further genes annotated to more specific terms (163):
ACO2 ADPGK ADSL AIFM2 ALDOA ALDOB ALDOC ATP5F1A ATP5F1B ATP5F1C ATP5F1D ATP5F1E ATP5F1EP2 ATP5ME ATP5MF ATP5MG ATP5MGL ATP5PB ATP5PD ATP5PF ATP5PO BLOC1S1 BPGM C2orf69 COX6A2
COX6B2 COX7A1 COX7A2L COX7A2P2 COX7B2 COX8C CS CSKMT DGUOK DLAT DLD DLST ENO1 ENO2 ENO3 ENO4 ETFA ETFB ETFDH FH FOXK1 FOXK2 GAPDH GAPDHS GCK
GPI HCCS HK1 HK2 HK3 HKDC1 IDH1 IDH2 IDH3A IDH3B IDH3G KGD4 L2HGDH LDHA MDH1 MDH1B MDH2 MFN2 MIMS2 MT-ATP6 MT-ATP8 MT-ND1 MT-ND2 MT-ND3 MT-ND4L
MT-ND5 MT-ND6 MTFR1 MTFR1L MTFR2 NDUFA1 NDUFA10 NDUFA11 NDUFA12 NDUFA13 NDUFA2 NDUFA3 NDUFA5 NDUFA6 NDUFA7 NDUFA8 NDUFA9 NDUFAB1 NDUFAF1 NDUFB1 NDUFB10 NDUFB11 NDUFB2 NDUFB3 NDUFB4
NDUFB5 NDUFB6 NDUFB7 NDUFB8 NDUFB9 NDUFC1 NDUFC2 NDUFC2-KCTD14 NDUFS2 NDUFS3 NDUFS4 NDUFS5 NDUFS6 NDUFS7 NDUFS8 NDUFV1 NDUFV2 NDUFV3 NIT2 NNT OGDH OGDHL OXA1L PDHA1 PDHA2
PDHB PDHX PFKFB1 PFKFB2 PFKFB3 PFKFB4 PFKL PFKM PFKP PGAM1 PGAM2 PGAM4 PGK1 PGK2 PGM1 PINK1 PKLR PKM PLEC SDHA SDHAF2 SDHC SDHD SIRT3 SLC25A14
SLC25A51 STOML2 SUCLA2 SUCLG1 SUCLG2 SURF1 TPI1 UCN UCP2 UQCC3 UQCRFS1P1 UQCRHL VPS54

GO term: cellular respiration
The enzymatic release of energy from inorganic and organic compounds (especially carbohydrates and fats) which either requires oxygen (aerobic respiration) or does not (anaerobic respiration).
Identifier: GO:0045333
Synonyms: oxidative metabolic process; oxidative metabolism
Parent terms: is a energy derivation by oxidation of organic compounds
Child terms with annotated genes: aerobic respiration (185); respiratory electron transport chain (95)
